Organism: Homo sapiens
Source: DSigDB
Evidence: kinase inhibitor profiling, RBC panel

Targets (1):
- RET (ret proto-oncogene): 8.42% of control activity at 0.5uM

Compound: VEGF Receptor Tyrosine Kinase Inhibitor III, KRN633
